Organism: Homo sapiens
Source: Enrichr
Each entry lists genes read from a pathway figure of a published paper.

PMC5432387 F1: SRC, ITGA5, TMPRSS4, HGF, TMPRSS2, RAC1, RAC2, MTOR
PMC5432641 F2: TOPBP1, XPA, XPC, TIMELESS, TIPIN, ATR, ATRIP
PMC5432965 F2: SLK, POLE, APC, CDC20, SMC3
PMC3902304 F1: MKKS, RELA, TRAF5, FURIN, TRAF6, TRAF2, TAB2, RELB
PMC5434467 F1: STAT1, EBI3, STAT4, IL12RB2, JAK2
PMC3631444 F6: CYP17A1, DHRS9, CYP11A1, STAR, HSD17B3
PMC5434854 F3: NCOA2, SMAD3, MMP13, NFKBIA, FKBP4
PMC5436143 F6: BMP2, IHH, LIF, PTCH1, LIFR, PGR, WNT4
PMC5436279 F5: BST1, CCL22, SCRG1, CD14, MSC, TLR4
PMC5436301 F6: RAD51, POLE, BLM, WRN, USP11, PARP1, MRE11, PTEN
PMC3580432 F2: ABR, SUN2, SUN1, LPA, VASP, RUNX2, C3
PMC5436728 F1: SMAD3, SMAD2, TF, SMAD4, TRF, SMAD7, TGFBR1
PMC5436942 F4: FGR, ACTR2, PXN, PRKCB, PIK3R2
PMC5437397 F7: DERA, AGO2, DICER1, DROSHA, AGO1
PMC5438978 F1: IL18BP, PSTPIP1, NLRP3, IL1RAP, CAPS
PMC5439269 F3: PCNA, POLE, MLH1, EXO1, MSH6, MSH2, PMS2
PMC5439543 F1: NEK6, ATM, CDC25A, BRCA1, BRCA2, FOXM1, CDC25B, CDC25C
PMC3658475 F2: FAS, BAX, ATM, XPC, ATR, MDM2
PMC5442177 F2: CBS, STAT3, ARNT, IL6R, AHR
PMC5442293 F1: CDKN1A, ATM, CDC25A, CDC25B, ATR, MDM2, CDC25C
PMC5889750 F7: MMP13, MT2A, EPAS1, MMP3, OSM, GRB2, ELK1
PMC5443707 F1: PCNA, POLB, FEN1, POLE, LIG1, OGG1, PARP1, XRCC1
PMC5837202 F3: PLN, BCR, CAV3, CAV2, CAV1, TNC, CD38, MCU
PMC5445144 F4: CD86, LAG3, CD80, CTLA4, BID
PMC5445212 F1: ABCG8, ABCA1, SCAP, HMGCR, ABCG5, LDLR, ACAT3, ACAT2
PMC5445269 F3: PINK1, RHEB, AKT2, PDK1, SGK1
PMC5447271 F1: GSK3B, APC, AXIN1, LRP5, NLK
PMC5447318 F2: TLR2, CXCL8, TLR9, S100A9, TLR4, TLR3
PMC5448185 SF1: DAB1, ITSN1, APOE, VLDLR, C2
PMC2863124 F1: GRP, ATM, CDC25A, CDC25B, ATR, CDC25C
PMC5448443 F1: APP, EGF, CXCR2, GPR3, NGF, BACE1
PMC5448626 F7: XBP1, APC, CDH1, XIAP, TACC3
PMC5449086 F8: CXCL10, MAVS, IL6, CCL12, IRF3, CCL5, CCL2
PMC5449392 F6: TRIO, ARRB1, RALA, HTT, FLNA, RAC1, RALGDS, CALM3
PMC5449464 F4: SMAD3, SMAD2, NOS1, GC, RXFP1
PMC5125391 F2: BBC3, GSK3B, HDAC3, HDAC1, HDAC2, BAX
PMC5450629 F8: CSF1R, IL4, IL4R, CSF1, STAT6, IGF1, IGF1R
PMC5450843 F10: DLX1, DLX2, ATOH7, ISL1, VSX2
PMC5451507 F2: IMPACT, SRC, PTEN, GSKIP, EGFR, PGF
PMC5452017 F2: PFKFB3, APC, CDH1, PDK4, F2

Collection: PFOCR Pathways 2023
